AR03
Homo sapiens, Probes & Drugs

Targets (12):
- ALDH1A1 (aldehyde dehydrogenase 1 family member A1): biochemical pActivity 4.45
- APEX1 (apurinic/apyrimidinic endodeoxyribonuclease 1): biochemical pActivity 5.68
- HPGD (15-hydroxyprostaglandin dehydrogenase): biochemical pActivity 4.55
- HTT (huntingtin): biochemical pActivity 4.9
- KDM4E (lysine demethylase 4E): biochemical pActivity 4.55
- LMNA (lamin A/C): biochemical pActivity 4.45
- MAPT (microtubule associated protein tau): biochemical pActivity 4.9
- MITF (melanocyte inducing transcription factor): cellular pActivity 5.02
- POLB (DNA polymerase beta): biochemical pActivity 4.9
- PSMD14 (proteasome 26S subunit, non-ATPase 14): biochemical pActivity 4.88
- RAD52 (RAD52 DNA repair protein): biochemical pActivity 5.65
- SMN1 (survival of motor neuron 1, telomeric): biochemical pActivity 4.75
